# deoxyribonucleoside monophosphate catabolic process

Organism: Aspergillus nidulans FGSC A4
Source: Gene Ontology annotations
Aspect: biological process
Evidence codes: IEA electronic annotation

The chemical reactions and pathways resulting in the breakdown of a deoxyribonucleoside monophosphate, a compound consisting of a nucleobase linked to a deoxyribose sugar esterified with phosphate on the sugar.

Genes annotated directly (1):
- ANIA_06188 (HD domain-containing protein): involved in, IEA

Identifier: GO:0009159
Synonyms: deoxyribonucleoside monophosphate breakdown; deoxyribonucleoside monophosphate catabolism; deoxyribonucleoside monophosphate degradation
Parent terms: is a nucleoside monophosphate catabolic process
